Organism: Homo sapiens
Source: Harmonizome dataset Achilles Cell Line Gene Essentiality Profiles
Set type: cell line
Association: gene-cell line associations by sensitivity of cell line to gene knockdown
Measurement: relative cell proliferation

Increased fitness (285):
EPX, EN2, ARHGEF19, RFX1, TMEM209, TGFB1, TPTE, SHOX, SLC26A3, TICAM2, FBXO27, NCOA4, EIF2B3, SLC35B1, CLEC3B, ESCO1, ATP5F1A, TAS2R5, ADD1, HTT, MOCS3, SV2B, CTDNEP1, GLYR1, EIF3H,
RAB34, TRIM68, OGT, ARHGEF25, TRA2A, NUP54, ZMAT2, CRP, SLC22A7, POLR2H, EIF2B5, EIF2B2, NDUFB4, ALG10B, ABR, GRSF1, STK32A, GPX3, NDUFA10, TRIM31, NDUFB9, RING1, NFIC, LILRB1, KCTD6,
NDUFS7, CNGA2, FARS2, NDUFV1, ARPC4, CYP11A1, CARD14, SNRNP70, CHEK2, SSX1, GRB2, TGM5, DNAJC7, HSPA8, LDLRAP1, MELK, SLC34A3, ELAVL1, DOCK2, TBXT, IDE, COPE, OSTM1, GNS, DDX49,
H2AJ, FBXL2, IARS1, C11orf24, RNF17, MFAP1, DNAJA3, TRPM4, ADRA1B, ADGRD1, SLC6A18, NDUFS1, C1QA, SEC24D, CNGA1, ASMTL, THNSL1, RPL32, CPB2, C1QBP, WARS1, POU3F4, PRG3, SGCE, PPP1R7,
ITGAV, TP53, IRX5, ALKBH7, PRKAA1, TEX30, SNAPC3, NOTCH1, MDFI, ABLIM3, PRG2, RNF13, MAP4K2, MRPL12, FUT6, MED4, PPIA, LYVE1, TRAPPC8, TRAFD1, RB1CC1, IFI16, RPSAP9, MUCL3, NDOR1,
AKR1A1, MIB1, IQGAP2, DNAJB11, TSKU, IRF9, U2AF1, PPP1R3A, H2BW2, GRIN1, MICAL3, PHKG1, RNF148, SAMD4B, OLFML2B, HSD11B2, SDR9C7, IMP4, PACSIN1, CASP8AP2, PIP4K2C, RNF112, ZNF628, RPL7, AGA,
NONO, HSPA1B, DOCK5, GRAP2, H2AB2, ZNF460, HAUS1, MERTK, STX17, CTRL, MAPKAPK5, SLC22A9, MRPS28, PPP1R16A, G2E3, CHST1, TRPV6, TNPO2, ZNF484, UGCG, NUP98, RUNDC3A, ALG1L2, MGAT1, CDKN1A,
SULT1C2, RHOT2, G3BP1, ZNF124, EIF3E, TMED7-TICAM2, ADCK1, H2AC20, EIF2B4, WFDC12, NAE1, RPS13, OSR2, GNPAT, SPEN, PHB1, GTF2A1, UQCRC1, CYP2D6, BMAL1, DRD3, ALDH1A3, CCDC71, CSF1, HOXC8,
PER2, ADNP, PPP3CB, ZNF41, JAK3, PDAP1, UBL4A, CDK11B, TTC23, IMMP1L, NECTIN4, CPSF1, NEB, FOXB1, MAPK13, PRPF19, ID4, PDPK1, ARHGEF4, STAT3, RPS19, LOC100508408, ARHGAP39, PRDM16, ZNF738,
PRP4K, RPSA2, PSMA6, ZNF576, ZNF211, ACAD9, OGG1, ERP44, RPL37, RPRD1A, SNTB1, HIVEP1, QKI, AKAP10, HPCAL1, COX6B1, TOP1, HNRNPM, ABHD13, OR2T5, FBXL20, CDC25B, PAQR8, OTX2, SDHD,
INTS6, GRIN2A, CSAD, WNK3, IGFBP5, UBA2, EZR, ERBB3, SAE1, MMD2, RAP1B, NKIRAS2, RASA1, ZNF521, NKX2-5, CLIC2, TIGD6, PIN1P1, L3MBTL4, FOXL1, MSL2, PPP1R12A, RREB1, MSRA, NLN,
SLC35D4, IQGAP1, PRKAB2, PTDSS1, LYZL1, KIF17, USP34, BMP7, ZNF436, NCS1

Decreased fitness (235):
PTGES3, MYCN, PIGK, LAPTM4A, PRDM1, DDX52, KDM2A, SHPRH, CLPB, PLSCR4, PITPNM1, S100A10, AGAP2, CBLL2, PCDHGB1, JMJD1C, PSIP1, PSME1, FLCN, CLXN, AKIP1, KCNIP4, ADCY7, HDAC8, EIF2AK1,
GNPTAB, FKBP9, RNF217, SLC35E2B, HYLS1, GRIA2, RNF19B, UBE2J2, OGFR, CACNA2D1, AMELX, PLPP4, PPP2R5A, ECI2, STAT5B, UBE2F-SCLY, ZNF208, RGS4, DCP1A, RLF, NUMA1, TIPRL, TTLL1, ADAM21, FBH1,
THADA, BRWD1, UBL3, WDSUB1, OR2G3, NCLN, DDHD2, NCOR1, ARHGDIG, SACS, RHAG, MS4A2, AP3B1, ADAMTS13, CST3, PLA2G2A, ZNF100, RRN3, SEC22C, CAMK4, RAP2C, TRIM60, MTCH2, LDHB, TFPI,
RASA2, ZCCHC13, PLPP1, DDX6, SLC30A7, POLDIP3, LOC286297, TCF3, INMT, TMPO, EHMT1, OR1N2, STS, EFNA2, AFP, ADAMTS18, DEPP1, SMPD1, NSMCE1, RIPK1, SNX29, CNOT7, FLT3, SLC19A2, RYR1,
SYT11, SOS1, TARDBP, SUB1, NFRKB, CYP24A1, SIRT3, IFT57, TRIM27, NHLH2, ENSA, FECH, CNTFR, RNF145, CD274, FHIT, METTL14, SMPDL3A, CDK13, CD248, ST8SIA2, MKRN3, IREB2, PDE7B, ZNF560,
STEAP3, DCX, SMARCA5, SEC24B, CLTA, POLR1F, OR1B1, APBB1, GATA6, TRIM24, PURA, TNNC2, CLCA2, SYNCRIP, PIK3R1, MYB, SPPL2A, ITGA9, MTREX, MAPK9, CCND3, MMP13, LPAR3, PDIK1L, USP21,
SEC24C, SPI1, ZNF382, CNNM4, SNX2, ADAMTS1, CD34, ADAM23, SLC6A8, IDH1, TMPRSS13, ATF4, BCAT1, KDM3B, UCK1, PRB4, HNRNPL, MMP19, PTPN11, ANK1, RHOA, HASPIN, ZEB2, PDE12, IRGC,
POR, HTR2B, CPA6, FLG2, PARP14, NAV3, ANTXR2, PAPPA, MBD1, KRTAP5-2, METRN, SREBF1, FCRLA, HSPE1-MOB4, NPM1, PPP4R1, DNASE2B, MAFF, ZNF200, RNF212, PEDS1, ZNF568, GABRB3, FXYD7, TRPM3,
CCT5, INTS12, UHMK1, NAMPT, RAB6B, SBNO1, COBL, CRNN, DPP8, SPTLC1, HOXA13, TRPV2, CTSH, UBE3A, ARG2, C19orf48P, EIF5AL1, MED16, EIF6, RHBDD2, TXNDC8, DGCR2, ZNF579, PAPOLG, ATP1A3,
IFNA1, PI4KB, BRI3, GTF3A, ANXA4, PPTC7, RPS25, PPM1G, ZNF860, CLSTN2

Gene set: MOLM13
Human acute myeloid leukemia cell line; established from the peripheral blood of a 20-year-old man with acute myeloid leukemia AML FAB M5a at relapse in 1995 after initial myelodysplastic syndromes. (BRENDA Tissue and Enzyme Source Ontology, BTO_0004175)
